Organism: Homo sapiens
Source: miEAA, GO Annotations indirect mature

microRNAs (36):
hsa-let-7e-5p hsa-miR-106b-3p hsa-miR-1183 hsa-miR-1303 hsa-miR-132-5p hsa-miR-142-3p hsa-miR-142-5p hsa-miR-144-3p hsa-miR-153-3p hsa-miR-155-5p hsa-miR-16-5p hsa-miR-192-5p hsa-miR-20b-3p hsa-miR-215-5p hsa-miR-218-5p hsa-miR-224-5p hsa-miR-26b-5p hsa-miR-27a-3p hsa-miR-27b-3p hsa-miR-30a-5p hsa-miR-3153 hsa-miR-374a-5p hsa-miR-375-3p hsa-miR-4255 hsa-miR-4326
hsa-miR-4477b hsa-miR-505-5p hsa-miR-5584-5p hsa-miR-561-3p hsa-miR-6073 hsa-miR-6507-3p hsa-miR-651-3p hsa-miR-6733-5p hsa-miR-6739-5p hsa-miR-7856-5p hsa-miR-98-5p

microRNA set: proteasomal ubiquitin-independent protein catabolic process (GO:0010499)
